# fibroblast growth factor receptor activity

Organism: Macaca mulatta
Source: Gene Ontology annotations
Aspect: molecular function
Evidence codes: IBA biological aspect of ancestor; IEA electronic annotation

Combining with a fibroblast growth factor receptor ligand and transmitting the signal across the plasma membrane to initiate a change in cell activity.

Genes annotated directly (5):
- FGFR1 (fibroblast growth factor receptor 1): enables, IEA; IBA
- FGFR2 (fibroblast growth factor receptor 2): enables, IEA; IBA
- FGFR3 (fibroblast growth factor receptor 3): enables, IBA; IEA
- FGFRL1 (fibroblast growth factor receptor like 1): enables, IBA; IEA
- ZNF346 (zinc finger protein 346): enables, IEA

Identifier: GO:0005007
Synonyms: FGF receptor activity; FGF-activated receptor activity; FGFR; fibroblast growth factor-activated receptor activity
Parent terms: is a transmembrane receptor protein tyrosine kinase activity
